microRNA set: GO0007090 regulation of s phase of mitotic cell cycle
Species: Homo sapiens
Database: miEAA, miRWalk GO mature

microRNAs (20):
hsa-miR-16-5p, hsa-miR-124-3p, hsa-miR-192-5p, hsa-miR-744-5p, hsa-miR-149-5p, hsa-miR-128-3p, hsa-miR-215-5p, hsa-miR-423-5p, hsa-miR-146a-5p, hsa-miR-941, hsa-miR-122-5p, hsa-miR-92a-3p, hsa-miR-373-3p, hsa-miR-18a-3p, hsa-miR-193b-3p, hsa-miR-101-3p, hsa-miR-335-5p, hsa-let-7a-5p, hsa-miR-1245a, hsa-miR-93-5p
